GO term: virion binding
Species: Homo sapiens
Database: Gene Ontology annotations
Description: Binding to a virion, either by binding to components of the capsid or the viral envelope.
Identifier: GO:0046790
Parent terms: is a protein binding
Aspect: molecular function
Evidence codes: IBA biological aspect of ancestor; IDA direct assay; IEA electronic annotation; IPI physical interaction; NAS non-traceable author statement; TAS traceable author statement

Genes annotated directly (9):
- APCS (amyloid P component, serum): enables, IDA PMID:23544079
- CD209 (CD209 molecule): enables, TAS PMID:11337487; IEA
- CLEC4M (C-type lectin domain family 4 member M): enables, TAS PMID:11337487; IEA
- HIPK2 (homeodomain interacting protein kinase 2): enables, IPI with UniProtKB:P04487 PMID:14990717
- NECTIN1 (nectin cell adhesion molecule 1): enables, IEA
- PPIA (peptidylprolyl isomerase A): enables, NAS PMID:11250896
- PTX3 (pentraxin 3): enables, IDA PMID:23544079
- SIGLEC1 (sialic acid binding Ig like lectin 1): enables, IBA
- TSG101 (tumor susceptibility 101): enables, IDA PMID:11595185

Shown not to apply (1):
- CRP (C-reactive protein): enables, IDA PMID:23544079
